Set: Arsenic Poisoning
Species: Homo sapiens
Database: Harmonizome dataset CTD Gene-Disease Associations
Link: http://ctdbase.org/detail.go?type=disease&acc=MESH:D020261
Set type: disease
Association: gene-disease associations by manual literature curation
Measurement: association by literature curation

Genes (149):
MTHFR, ATXN7, CD83, SOX18, IER3, CCRL2, PTX3, MT1A, USO1, PDE4B, RUFY3, KRT10, AS3MT, TRA2A, CCL20, GOLGA4, PIAS1, CCL4, CRP, SRP68, USP13, MINPP1, ZFAND6, NDUFB8, NR4A2,
TP53, PFKFB3, CXCL3, CXCL2, TNFAIP6, CCL3L3, TAF1D, KCNJ2, AKAP9, PNP, RFX3, ID2, SOD2, IL1B, IL1A, IL1RN, SFPQ, ZNF331, GADD45B, UBE2E1, TNIK, RGS1, SKIL, ZNF267, N4BP2L2,
PELI1, ERCC1, ERCC3, HSPA1B, SSBP1, CD44, AQP9, ERCC4, TNF, TRAPPC10, IKBKB, TXNRD1, GSR, GCLC, SOD1, AQP3, NFE2L1, NQO1, CAT, EIF4G1, NFE2L2, CDK4, HSPA1A, MAPK8, GFAP,
HMOX1, HSPA9, GPX1, SKP1, ID1, PARP1, STAT1, EGFR, BMPR2, GAK, BCL2, TP53INP1, H3-4, CCND2, SERPINB2, TNFSF10, CALD1, PRMT1, CD14, IGF1R, NKTR, APP, PCNA, PRKCD, HMGB1,
FGFR1, F2R, GSTP1, ALAD, CCND1, PML, BIRC3, KLHL24, MAPK1, PRKCA, YWHAE, PIK3R1, KAT8, SDHA, ZEB1, POU5F1, GSK3B, NES, S100A8, H4C6, GPX2, SMAD3, TCF12, CDC14B, PTPN1,
CAPNS1, TERT, VWF, CCNG1, TRIM24, KEAP1, FBXO32, XAF1, IRF3, DNMT1, GADD45A, CEBPB, CASP9, CDKN1B, NFKBIA, TGFB1, SLC2A4, NOS2, EEF1A2, FOS, DAXX, SULF1, COL1A1, THBD
